MP_ABNORMAL_PEYER_S_PATCH_GERMINAL_CENTER_MORPHOLOGY
Mus musculus, MSigDB 2026.2.Mm, Mammalian Phenotype Ontology

any structural anomaly of the area of the Peyer's patch where B cells proliferate and differentiate into plasma cells

Exact source: MP:0002391

Members (19):
Stk4, Cacnb4, Bcl3, Ptpn22, Bcl6, Pou2af1, Igkc, Pik3cd, Ccr6, Mir155, Tnf, Foxn1, Cyld, Nfkb1, Icos, Aicda, Prkcd, Nfkb2, Tgfb1
